Organism: Mus musculus
Source: Mouse Genome Informatics, Mammalian Phenotype annotations of single-gene genotypes

Genes whose perturbation gives this phenotype (3):
- Lmna (lamin A): Lmna<Dhe>/Lmna<Dhe> PMID:20376364
- Plin2 (perilipin 2): Plin2<tm1Chan>/Plin2<tm1Chan> PMID:23688400
- Scd1 (stearoyl-Coenzyme A desaturase 1): Scd1<ab>/Scd1<ab>; Scd1<ab-Xyk>/Scd1<ab-Xyk> PMID:15278437; Scd1<ab-2J>/Scd1<ab-2J> PMID:10854228

Further genes annotated to more specific terms (3):
Gata5, Tgfa, Twist2

Phenotype: sebaceous gland hypoplasia
decrease in the number of normal cells in normal arrangement in the sebaceous gland, typically resulting in decreased size
Identifier: MP:0013193
Synonyms: hypoplastic sebaceous gland
Parent terms: is a small sebaceous gland
Child terms with annotated genes: female preputial gland hypoplasia (1); Meibomian gland hypoplasia (2)
